growth hormone secretion
Sus scrofa, Gene Ontology annotations

The regulated release of growth hormone from secretory granules into the blood.

Identifier: GO:0030252
Synonyms: somatotropin secretion
Parent terms: is a peptide hormone secretion
Aspect: biological process
Evidence codes: ISS sequence or structural similarity

Genes annotated directly (1):
- RAB1A (RAB1A, member RAS oncogene family): involved in, ISS
